# mmu-miR-873a-3p

Organism: Mus musculus
Source: DIANA-TarBase v9

Targets supported by HITS-CLIP (2):
Zfp598 Cluh
